Organism: Rattus norvegicus
Source: Gene Ontology annotations
Aspect: biological process
Evidence codes: ISO sequence orthology

Genes annotated directly (1):
- Aldh1a2 (aldehyde dehydrogenase 1 family, member A2): acts upstream of or within, ISO

Further genes annotated to more specific terms (132):
- Kif3a (kinesin family member 3a)
- Foxj1 (forkhead box J1)
- Bicc1 (BicC family RNA binding protein 1)
- Cited2 (Cbp/p300 interacting transactivator with ED-rich tail 2)
- Tbx20 (T-box transcription factor 20)
- Rfx3 (regulatory factor X3)
- Nbl1 (NBL1, DAN family BMP antagonist)
- Ccdc39 (coiled-coil domain 39 molecular ruler complex subunit)
- Cer1 (cerberus 1, DAN family BMP antagonist)
- Mmp21 (matrix metallopeptidase 21)
- Srf (serum response factor)
- Smad3 (SMAD family member 3)
- Sox17 (SRY-box transcription factor 17)
- Aplnr (apelin receptor)
- Ripply2 (ripply transcriptional repressor 2)
- Tbc1d32 (TBC1 domain family, member 32)
- Sufu (SUFU negative regulator of hedgehog signaling)
- Ovol2 (ovo-like zinc finger 2)
- Cfap45 (cilia and flagella associated protein 45)
- Foxh1 (forkhead box H1)
- Alg5 (ALG5, dolichyl-phosphate beta-glucosyltransferase)
- Grem2 (gremlin 2, DAN family BMP antagonist)
- Nodal (nodal growth differentiation factor)
- Ift38 (intraflagellar transport 38)
- Pcsk5 (proprotein convertase subtilisin/kexin type 5)
- Hand2 (heart and neural crest derivatives expressed 2)
- Ihh (Indian hedgehog signaling molecule)
- Shh (sonic hedgehog signaling molecule)
- Odad3 (outer dynein arm docking complex subunit 3)
- Tbxt (T-box transcription factor T)
- Tbx1 (T-box transcription factor 1)
- Cripto (cripto, EGF-CFC family member)
- Rpgrip1l (Rpgrip1-like)
- Dvl2 (dishevelled segment polarity protein 2)
- Mical2 (microtubule associated monooxygenase, calponin and LIM domain containing 2)
- Ofd1 (Ofd1 centriole and centriolar satellite protein)
- Zic3 (Zic family zinc finger 3)
- Odad2 (outer dynein arm docking complex subunit 2)
- Smo (smoothened, frizzled class receptor)
- Cep290 (centrosomal protein 290)
- Pskh1 (protein serine kinase H1)
- Nkx2-5 (NK2 homeobox 5)
- Asb2 (ankyrin repeat and SOCS box-containing 2)
- Stil (STIL, centriolar assembly protein)
- Psen1 (presenilin 1)
- Hand1 (heart and neural crest derivatives expressed 1)
- Wnt5a (Wnt family member 5A)
- Dnaaf3 (dynein, axonemal, assembly factor 3)
- Foxf1 (forkhead box F1)
- Notch2 (notch receptor 2)
- C2cd3 (C2 domain containing 3 centriole elongation regulator)
- Cnot3 (CCR4-NOT transcription complex, subunit 3)
- Smad2 (SMAD family member 2)
- Megf8 (multiple EGF-like-domains 8)
- Ift74 (intraflagellar transport 74)
- Ift52 (intraflagellar transport 52)
- Drc4 (dynein regulatory complex subunit 4)
- Tgif1 (TGFB-induced factor homeobox 1)
- Acvr1 (activin A receptor type 1)
- Daw1 (dynein assembly factor with WD repeats 1)
- Grem1 (gremlin 1, DAN family BMP antagonist)
- Dync2h1 (dynein cytoplasmic 2 heavy chain 1)
- Eng (endoglin)
- Dnah5 (dynein, axonemal, heavy chain 5)
- Mib1 (MIB E3 ubiquitin protein ligase 1)
- Acvr2a (activin A receptor type 2A)
- Ciroz (ciliated left-right organizer protein containing ZP-N domains)
- Tmed2 (transmembrane p24 trafficking protein 2)
- Dync2li1 (dynein cytoplasmic 2 light intermediate chain 1)
- Dnaaf11 (dynein axonemal assembly factor 11)
- Invs (inversin)
- Anks6 (ankyrin repeat and sterile alpha motif domain containing 6)
- Tmem67 (transmembrane protein 67)
- Dll1 (delta like canonical Notch ligand 1)
- Tmem107 (transmembrane protein 107)
- Dnaaf1 (dynein, axonemal, assembly factor 1)
- Pitx2 (paired-like homeodomain 2)
- Nkx3-2 (NK3 homeobox 2)
- Dnai1 (dynein, axonemal, intermediate chain 1)
- Cfap52 (cilia and flagella associated protein 52)
- Daam2 (dishevelled associated activator of morphogenesis 2)
- Drc1 (dynein regulatory complex subunit 1)
- Ift172 (intraflagellar transport 172)
- Nme7 (NME/NM23 family member 7)
- Galnt11 (polypeptide N-acetylgalactosaminyltransferase 11)
- Odad4 (outer dynein arm docking complex subunit 4)
- Dnah11 (dynein, axonemal, heavy chain 11)
- Pierce1 (piercer of microtubule wall 1)
- Notch1 (notch receptor 1)
- Noto (notochord homeobox)
- Pcsk6 (proprotein convertase subtilisin/kexin type 6)
- Gja1 (gap junction protein, alpha 1)
- Cc2d2a (coiled-coil and C2 domain containing 2A)
- Mks1 (MKS transition zone complex subunit 1)
- Lefty1 (left right determination factor 1)
- Cfc1 (cryptic, EGF-CFC family member 1)
- Vangl2 (VANGL planar cell polarity protein 2)
- Lbx1 (ladybird homeobox 1)
- Tbx3 (T-box transcription factor 3)
- Dvl1 (dishevelled segment polarity protein 1)
- Dpcd (deleted in primary ciliary dyskinesia)
- Mesp1 (mesoderm posterior bHLH transcription factor 1)
- Ap1b1 (adaptor related protein complex 1 subunit beta 1)
- Nek8 (NIMA-related kinase 8)
- Dnai2 (dynein, axonemal, intermediate chain 2)
- Nat8f5 (N-acetyltransferase 8 (GCN5-related) family member 5)
- Pierce2 (piercer of microtubule wall 2)
- Fgf8 (fibroblast growth factor 8)
- Tgfbr2 (transforming growth factor, beta receptor 2)
- Acvr2b (activin A receptor type 2B)
- Kdm2a (lysine demethylase 2A)
- Folr1 (folate receptor alpha)
- Dnaaf4 (dynein axonemal assembly factor 4)
- Ccdc40 (coiled-coil domain 40 molecular ruler complex subunit)
- Nphp3 (nephrocystin 3)
- Enkur (enkurin, TRPC channel interacting protein)
- Wnt3a (Wnt family member 3A)
- Lrp6 (LDL receptor related protein 6)
- Rttn (rotatin)
- Mef2c (myocyte enhancer factor 2C)
- Ift57 (intraflagellar transport 57)
- Fgf10 (fibroblast growth factor 10)
- Cfap53 (cilia and flagella associated protein 53)
- Dnaaf19 (dynein axonemal assembly factor 19)
- Hif1a (hypoxia inducible factor 1 subunit alpha)
- Gata4 (GATA binding protein 4)
- Pkd1l1 (polycystin 1 like 1, transient receptor potential channel interacting)
- Dnaaf2 (dynein, axonemal, assembly factor 2)
- Ift140 (intraflagellar transport 140)
- Disp1 (dispatched RND transporter family member 1)
- Arl13b (ARF like GTPase 13B)
- Ift88 (intraflagellar transport 88)

GO term: determination of bilateral symmetry
The establishment of an organism's body plan or part of an organism with respect to a single longitudinal plane. The pattern can either be symmetric, such that the halves are mirror images, or asymmetric where the pattern deviates from this symmetry.
Identifier: GO:0009855
Synonyms: determination of bilateral asymmetry
Parent terms: is a specification of symmetry
Child terms with annotated genes: determination of left/right symmetry (128); determination of dorsal/ventral asymmetry (4)
